condensed chromosome
Caenorhabditis elegans, Gene Ontology annotations

A highly compacted molecule of DNA and associated proteins resulting in a cytologically distinct structure.

Identifier: GO:0000793
Parent terms: is a chromosome
Child terms with annotated genes: condensed chromosome, centromeric region (69); condensed nuclear chromosome (45); Smc5-Smc6 complex (6)
Aspect: cellular component
Evidence codes: IBA biological aspect of ancestor; IDA direct assay; IEA electronic annotation

Genes annotated directly (38):
- air-2 (Aurora/IPL1-related protein kinase 2): located in, IDA PMID:10983970
- baf-1 (Barrier-to-autointegration factor 1): is active in, IBA | located in, IDA PMID:15728376; IDA PMID:17170708; IDA PMID:17698609
- bir-1 (Chromosomal passenger complex protein bir-1): located in, IDA PMID:10983970
- capg-1 (Condensin complex subunit capg-1): is active in, IBA
- ccep-290 (uncharacterized protein): is active in, IBA
- cpar-1 (Histone H3-like centromeric protein cpar-1): located in, IDA PMID:16273096; IEA
- csc-1 (Chromosome segregation and cytokinesis defective protein 1): located in, IDA (part of embryonic cell; existence starts and ends during mitotic metaphase) PMID:12707312
- daf-3 (Smad protein daf-3): located in, IDA PMID:9334330
- dsb-1 (Double-Strand Break factor): located in, IDA PMID:23990794
- dsb-2 (Double-Strand Break factor): located in, IDA PMID:23990794
- fcd-2 (FANCD2): is active in, IBA
- fzy-1 (WD repeat-containing protein fzy-1): located in, IDA PMID:12498686
- gcna-1 (Germ cell nuclear acidic-1 protein): located in, IDA PMID:27718356; IDA PMID:31839538
- hcp-3 (Histone H3-like centromeric protein hcp-3): located in, IEA
- hcp-4 (HoloCentric chromosome binding Protein): located in, IDA PMID:11402064
- hcp-6 (Condensin-2 complex subunit hcp-6): located in, IDA PMID:12080088; IDA PMID:15557118
- him-5 (High Incidence of Males (increased X chromosome loss)): located in, IDA PMID:22267496
- htp-3 (HORMA domain-containing protein): located in, IDA PMID:18267094
- htz-1 (Histone H2A.V): located in, IDA (existence starts and ends during mitotic cell cycle) PMID:17009877
- ify-1 (Securin-like protein): located in, IDA (part of germ cell) PMID:23578927
- klp-7 (Kinesin-like protein): located in, IDA (existence starts and ends during meiosis I; existence starts and ends during meiosis II) PMID:26370499
- lab-1 (Long arms of the bivalent protein 1): located in, IDA PMID:18923084
- lem-3 (Ankyrin repeat and LEM domain-containing protein 1 homolog): located in, IDA (existence overlaps pachytene) PMID:29879106
- lin-5 (Spindle apparatus protein lin-5): located in, IDA PMID:10629219
- mbk-2 (Dual specificity tyrosine-phosphorylation-regulated kinase mbk-2): located in, IDA PMID:16338136
- mcm-2 (DNA replication licensing factor MCM2): located in, IDA PMID:22249291
- mcm-3 (DNA replication licensing factor MCM3): located in, IDA PMID:22249291
- mel-26 (Protein maternal effect lethal 26;Protein roadkill): located in, IDA PMID:17878235
- mix-1 (Mitotic chromosome and X-chromosome-associated protein mix-1): is active in, IBA | located in, IDA PMID:11914278; IDA PMID:15557118
- pam-1 (Puromycin-sensitive aminopeptidase): located in, IDA PMID:20599902
- plk-1 (Serine/threonine-protein kinase plk-1): located in, IDA PMID:10660671; IDA PMID:18199581
- scc-3 (Cohesin subunit scc-3): located in, IDA PMID:12827206
- smc-4 (Structural maintenance of chromosomes protein 4): located in, IDA PMID:11914278
- swsn-2.2 (SWI/SNF chromatin-remodeling accessory subunit 2): located in, IDA PMID:26739451
- trr-1 (Transcription-associated protein 1): located in, IDA PMID:15068795
- wee-1.3 (Membrane-associated tyrosine- and threonine-specific cdc2-inhibitory kinase wee-1.3): located in, IDA PMID:25298536
- zfp-1 (Zinc finger protein zfp-1): located in, IDA PMID:23263989
- ztf-8 (C2H2-type domain-containing protein): located in, IDA PMID:25819793

Further genes annotated to more specific terms (103):
- air-1 (Aurora kinase)
- atl-1 (Serine/threonine-protein kinase ATR;non-specific serine/threonine protein kinase)
- bir-2 (Baculoviral IAP repeat-containing protein bir-2)
- brc-2 (DNA repair protein brc-2)
- bub-1 (Mitotic checkpoint serine/threonine-protein kinase bub-1)
- bub-3 (Mitotic checkpoint protein bub-3)
- C23H4.6 (AAA_23 domain-containing protein;RecF/RecN/SMC N-terminal domain-containing protein)
- cdc-6 (Cell division control protein)
- ceh-39 (Homeobox protein ceh-39)
- cid-1 (4Fe-4S ferredoxin-type domain-containing protein)
- cls-1 (Protein CLASP-1)
- cls-2 (Protein CLASP-2;TOG domain-containing protein)
- cls-3 (Protein CLASP-3)
- csr-1 (Piwi domain-containing protein)
- czw-1 (Centromere/kinetochore protein zw10 homolog)
- dhc-1 (Dynein heavy chain, cytoplasmic)
- dnc-1 (Dynactin subunit 1;Dynein associated protein domain-containing protein)
- dnc-2 (putative dynactin subunit 2)
- dpy-26 (Condensin complex subunit dpy-26)
- dpy-28 (Condensin complex subunit 1)
- drh-3 (Helicase ATP-binding domain-containing protein)
- ebp-2 (Calponin homology domain-containing protein)
- ego-1 (RNA-directed RNA polymerase)
- ekl-1 (Tudor domain-containing protein)
- F20D6.9 (Histone H2A/H2B/H3 domain-containing protein)
- F54A3.2 (TOG domain-containing protein)
- hcp-1 (HoloCentric chromosome binding Protein)
- hcp-2 (HoloCentric chromosome binding Protein)
- him-1 (Structural maintenance of chromosomes protein 1)
- him-10 (Kinetochore protein Nuf2 homolog)
- him-3 (HORMA domain-containing protein)
- him-8 (C2H2-type domain-containing protein)
- his-69 (Putative histone H3.3-like type 3)
- his-70 (Histone H3.3-like type 1)
- his-71 (Histone H3.3 type 1)
- his-72 (Histone H3.3 type 2)
- his-74 (Histone H3.3-like type 2)
- hpr-9 (Cell cycle checkpoint control protein;Cell cycle checkpoint protein hpr-9)
- htp-1 (HORMA domain-containing protein)
- htp-2 (HORMA domain-containing protein)
- kbp-1 (KNL (kinetochore null) Binding Protein)
- kbp-2 (Mediator of RNA polymerase II transcription subunit 21)
- kbp-3 (Kinetochore-binding protein 3)
- kbp-4 (KNL (kinetochore null) Binding Protein)
- kbp-5 (KNL (kinetochore null) Binding Protein)
- klp-19 (Kinesin-like protein klp-19)
- knl-1 (Outer kinetochore KNL1 complex subunit knl-1)
- knl-2 (Kinetochore null protein 2)
- knl-3 (Kinetochore NuLl)
- lin-14 (Protein lin-14)
- lin-54 (CRC domain-containing protein;Protein lin-54)
- lis-1 (Lissencephaly-1 homolog)
- mei-2 (Meiotic spindle formation protein 2)
- mel-28 (Protein mel-28)
- mis-12 (uncharacterized protein)
- mrt-2 (Cell cycle checkpoint protein RAD1 homolog mrt-2)
- ndc-80 (Kinetochore protein ndc-80)
- nol-6 (Nucleolar protein 6)
- npp-10 (Nuclear pore complex protein Nup98)
- npp-15 (Nuclear pore complex protein 15)
- npp-23 (WD_REPEATS_REGION domain-containing protein)
- nse-1 (Phorbol-ester/DAG-type domain-containing protein)
- nse-4 (Non-structural maintenance of chromosomes element 4)
- nud-2 (Protein nud-2)
- pal-1 (Homeobox protein pal-1)
- pch-2 (Putative pachytene checkpoint protein 2)
- plk-2 (Serine/threonine-protein kinase plk-2)
- plk-3 (Serine/threonine-protein kinase plk-3)
- R06C7.2 (BEN domain-containing protein)
- rack-1 (Small ribosomal subunit protein RACK1)
- rad-50 (DNA repair protein rad-50;Zinc-hook domain-containing protein)
- rad-51 (DNA repair protein RAD51 homolog)
- rec-8 (Meiotic recombination protein rec-8)
- rod-1 (Kinetochore-associated protein rod-1)
- san-1 (BUB1 N-terminal domain-containing protein)
- scc-1 (Sister chromatid cohesion protein 1)
- sep-1 (Separin homolog sep-1)
- ska-1 (SKA complex subunit 1)
- smc-3 (Structural maintenance of chromosomes protein 3)
- smc-5 (Structural maintenance of chromosomes protein 5)
- smc-6 (Structural maintenance of chromosomes protein 6 homolog smc-6)
- spat-1 (Protein aurora borealis)
- spdl-1 (Spindly-like protein spdl-1)
- syp-2 (Biogenesis of lysosome-related organelles complex 1 subunit 1)
- syp-3 (Synaptonemal complex protein 3)
- syp-4 (Synaptonemal complex protein 4)
- syp-5 (ING domain-containing protein;PH domain-containing protein)
- sys-1 (Beta-catenin homolog sys-1)
- T04H1.5 (G patch domain-containing protein 11)
- tac-1 (Transforming acid coiled-coil-containing protein 1)
- wdr-5.2 (WD repeat-containing protein wdr-5.2)
- wdr-5.3 (WD repeat-containing protein wdr-5.3)
- ZC155.2 (Histone H2A/H2B/H3 domain-containing protein)
- zhp-1 (Zip homologous protein 1)
- zhp-2 (Zip homologous protein 2)
- zhp-3 (Zip homologous protein 3)
- zhp-4 (Zip homologous protein 4)
- zim-1 (C2H2-type domain-containing protein)
- zim-2 (C2H2-type domain-containing protein)
- zim-3 (C2H2-type domain-containing protein)
- ZK1248.11 (E3 SUMO-protein ligase NSE2)
- zwl-1 (Protein zwilch homolog)
- zyg-9 (Zygote defective protein 9)
